Organism: Homo sapiens
Source: Harmonizome dataset ENCODE Transcription Factor Targets (part 3 of 4)
Set type: transcription factor
Association: target gene-transcription factor associations by binding of transcription factor near transcription start site of gene
Measurement: transcription factor DNA-binding by ChIP-seq

Genes, continued:
KANSL3, KARS1, KAT2A, KAT2B, KAT5, KAT6A, KAT6B, KAT7, KAT8, KATNA1, KATNAL1, KATNAL2, KATNB1, KATNBL1, KATNIP, KAZALD1, KAZN, KBTBD11, KBTBD13, KBTBD2, KBTBD3, KBTBD4, KBTBD6, KBTBD7, KCMF1,
KCNA1, KCNA2, KCNA3, KCNA7, KCNAB2, KCNB1, KCNC1, KCNC3, KCNC4, KCND1, KCND2, KCNE1, KCNF1, KCNG3, KCNH1, KCNH2, KCNH4, KCNH6, KCNH8, KCNIP1, KCNJ10, KCNJ11, KCNJ12, KCNJ18, KCNJ2,
KCNJ3, KCNJ4, KCNJ6, KCNK1, KCNK12, KCNK15, KCNK3, KCNK5, KCNK6, KCNMB2, KCNMB4, KCNN2, KCNN3, KCNN4, KCNQ1DN, KCNQ1OT1, KCNQ3, KCNQ4, KCNQ5, KCNRG, KCNS2, KCNS3, KCNT1, KCNT2, KCNV1,
KCTD10, KCTD11, KCTD12, KCTD13, KCTD14, KCTD15, KCTD16, KCTD17, KCTD18, KCTD19, KCTD2, KCTD20, KCTD21, KCTD3, KCTD5, KCTD6, KCTD7, KCTD8, KCTD9, KDELR1, KDELR2, KDF1, KDM1A, KDM1B, KDM2A,
KDM2B, KDM3A, KDM3B, KDM4A, KDM4B, KDM4C, KDM4D, KDM5A, KDM5B, KDM5C, KDM6A, KDM6B, KDM7A, KDM8, KDR, KDSR, KEAP1, KEL, KGD4, KHDC1, KHDC4, KHDRBS1, KHDRBS2, KHDRBS3, KHK,
KHNYN, KHSRP, KIAA0040, KIAA0232, KIAA0319, KIAA0319L, KIAA0408, KIAA0513, KIAA0586, KIAA0753, KIAA0825, KIAA0930, KIAA1143, KIAA1191, KIAA1217, KIAA1328, KIAA1549, KIAA1549L, KIAA1586, KIAA1614, KIAA1671, KIAA1958, KIAA2013, KICS2, KIDINS220,
KIF11, KIF12, KIF13A, KIF13B, KIF14, KIF15, KIF16B, KIF17, KIF18A, KIF18B, KIF1A, KIF1B, KIF1C, KIF20A, KIF20B, KIF21A, KIF22, KIF23, KIF24, KIF26A, KIF26B, KIF27, KIF2A, KIF2C, KIF3A,
KIF3B, KIF3C, KIF4A, KIF5A, KIF5B, KIF5C, KIF7, KIF9, KIFAP3, KIFBP, KIFC2, KIFC3, KIN, KIRREL1, KIRREL3-AS3, KISS1R, KIT, KITLG, KIZ, KLC1, KLC2, KLC3, KLC4, KLF1, KLF10,
KLF11, KLF12, KLF13, KLF15, KLF16, KLF2, KLF3, KLF4, KLF5, KLF6, KLF7, KLF8, KLF9, KLHDC1, KLHDC10, KLHDC2, KLHDC3, KLHDC4, KLHDC7A, KLHDC8B, KLHDC9, KLHL1, KLHL10, KLHL11, KLHL12,
KLHL13, KLHL15, KLHL17, KLHL18, KLHL2, KLHL20, KLHL21, KLHL22, KLHL23, KLHL24, KLHL25, KLHL26, KLHL27, KLHL28, KLHL29, KLHL3, KLHL30, KLHL32, KLHL33, KLHL35, KLHL36, KLHL4, KLHL40, KLHL42, KLHL5,
KLHL7, KLHL8, KLHL9, KLK8, KLKB1, KLLN, KLRC2, KLRC3, KLRC4, KLRC4-KLRK1, KLRF2, KLRG2, KMT2A, KMT2C, KMT2D, KMT2E, KMT5A, KNL1, KNOP1, KNSTRN, KNTC1, KPNA1, KPNA2, KPNA3, KPNA4,
KPNA5, KPNA6, KPNA7, KPNB1, KPTN, KRABD3, KRABD4, KRAS, KRCC1, KREMEN2, KRI1, KRIT1, KRR1, KRT16, KRT17, KRT18, KRT18P55, KRT19, KRT3, KRT34, KRT7, KRT8, KRT80, KRT83, KRTAP5-10,
KRTAP5-5, KRTAP7-1, KRTCAP2, KRTCAP3, KSR2, KTI12, KTN1, KTN1-AS1, KXD1, KY, KYAT1, KYAT3, KYNU, L1CAM, L1TD1, L2HGDH, L3HYPDH, L3MBTL1, L3MBTL2, L3MBTL3, L3MBTL4, LACC1, LACTB, LACTB2, LAD1,
LAGE3, LAMA2, LAMA3, LAMA5, LAMB1, LAMB2, LAMB3, LAMC1, LAMC2, LAMC3, LAMP1, LAMP2, LAMTOR1, LAMTOR2, LAMTOR3, LAMTOR4, LAMTOR5, LANCL1, LANCL2, LAP3, LAPTM4A, LAPTM4B, LAPTM5, LARGE1, LARGE2,
LARP1, LARP1B, LARP4, LARP6, LARP7, LARS1, LARS2, LAS1L, LASP1, LATS1, LATS2, LBH, LBR, LBX2, LCA5, LCA5L, LCLAT1, LCMT1, LCMT2, LCN10, LCN15, LCN2, LCN8, LCNL1, LCOR,
LCORL, LCP1, LCTL, LDAH, LDB1, LDB3, LDHA, LDHAL6A, LDHB, LDHC, LDHD, LDLR, LDLRAD1, LDLRAD3, LDLRAP1, LDOC1, LEF1, LEKR1, LEMD2, LEMD3, LENEP, LENG1, LENG8, LENG9, LEO1,
LEPR, LEPROT, LEPROTL1, LETM1, LETM2, LETMD1, LGALS1, LGALS3, LGALS3BP, LGALS8-AS1, LGALSL, LGI1, LGMN, LGR4, LGR5, LGR6, LHFPL2, LHFPL3, LHFPL4, LHFPL5, LHFPL6, LHPP, LHX1, LHX2, LHX4,
LHX5, LHX9, LIAS, LIAT1, LIF, LIFR, LIG1, LIG3, LIG4, LIMA1, LIMCH1, LIMD1, LIMD2, LIMK1, LIMK2, LIMS1, LIN28A, LIN28B, LIN37, LIN52, LIN54, LIN7A, LIN7C, LIN9, LINC00051,
LINC00052, LINC00102, LINC00111, LINC00112, LINC00184, LINC00200, LINC00229, LINC00235, LINC00239, LINC00240, LINC00265, LINC00273, LINC00313, LINC00324, LINC00339, LINC00466, LINC00467, LINC00471, LINC00472, LINC00473, LINC00474, LINC00475, LINC00479, LINC00482, LINC00487,
LINC00520, LINC00526, LINC00574, LINC00612, LINC00652, LINC01011, LINC01194, LINC01465, LINC01547, LINC01549, LINC01550, LINC01551, LINC01588, LINC01600, LINC01621, LINC01816, LINC01963, LINC02210, LINC02381, LINC02693, LINC02716, LINC02817, LINC02870, LINC02872, LINC02875,
LINC02897, LINC02902, LINC02908, LINC03033, LINC03040, LINC03042, LINGO1, LINS1, LIPA, LIPG, LIPH, LIPT1, LIPT2, LITAF, LIX1, LIX1L, LKAAEAR1, LLGL1, LLGL2, LLPH, LMAN1, LMAN2, LMAN2L, LMBR1, LMBR1L,
LMBRD1, LMBRD2, LMCD1, LMF2, LMLN, LMNA, LMNB1, LMNB2, LMNTD1, LMNTD2, LMO1, LMO2, LMO3, LMO4, LMOD1, LMOD3, LMTK2, LMTK3, LNP1, LNPEP, LNPK, LNX1, LNX2, LOC100126784, LOC100128076,
LOC100128164, LOC100128239, LOC100128398, LOC100128531, LOC100129148, LOC100129361, LOC100129518, LOC100129917, LOC100129931, LOC100130093, LOC100130238, LOC100130417, LOC100130451, LOC100130691, LOC100130880, LOC100130950, LOC100130987, LOC100130992, LOC100131289, LOC100131347, LOC100131496, LOC100131564, LOC100131655, LOC100132111, LOC100132215,
LOC100132352, LOC100132356, LOC100132891, LOC100133091, LOC100133315, LOC100134368, LOC100190940, LOC100192426, LOC100268168, LOC100270746, LOC100270804, LOC100272217, LOC100287015, LOC100287036, LOC100287042, LOC100287944, LOC100288069, LOC100288181, LOC100288748, LOC100288842, LOC100288846, LOC100288911, LOC100288974, LOC100289230, LOC100289361,
LOC100289495, LOC100289511, LOC100289561, LOC100294362, LOC100335030, LOC100379224, LOC100499194, LOC100499484, LOC100499489, LOC100505478, LOC100505549, LOC100505622, LOC100505658, LOC100505666, LOC100505715, LOC100505782, LOC100506023, LOC100506083, LOC100506178, LOC100506207, LOC100506368, LOC100506469, LOC100506474, LOC100506548, LOC100506713,
LOC100506746, LOC100506804, LOC100506844, LOC100507053, LOC100507140, LOC100507194, LOC100507217, LOC100507250, LOC100507346, LOC100507373, LOC100507377, LOC100507462, LOC100507501, LOC100507557, LOC100507564, LOC100507577, LOC100507634, LOC100630918, LOC100630923, LOC113230, LOC143666, LOC145783, LOC148413, LOC148709, LOC150776,
LOC151174, LOC152225, LOC153684, LOC155060, LOC256880, LOC257396, LOC283194, LOC283299, LOC283332, LOC283335, LOC283710, LOC283731, LOC284009, LOC284023, LOC284080, LOC284395, LOC284632, LOC284648, LOC284798, LOC284837, LOC284865, LOC284950, LOC285074, LOC285484, LOC285626,
LOC285847, LOC285889, LOC286059, LOC286189, LOC286190, LOC286367, LOC339529, LOC339803, LOC339807, LOC339874, LOC344967, LOC374443, LOC375196, LOC389247, LOC389332, LOC389705, LOC391322, LOC399815, LOC400548, LOC400655, LOC400927, LOC400940, LOC401052, LOC401320, LOC401463,
LOC440028, LOC440117, LOC440173, LOC440434, LOC440461, LOC440600, LOC440700, LOC441242, LOC441601, LOC442497, LOC554206, LOC63930, LOC642236, LOC642361, LOC642846, LOC642852, LOC643339, LOC643387, LOC643542, LOC643770, LOC644145, LOC644554, LOC644656, LOC644838, LOC644961,
LOC645513, LOC646471, LOC646626, LOC646762, LOC646862, LOC646903, LOC646938, LOC647323, LOC648691, LOC648987, LOC652276, LOC653486, LOC727710, LOC727896, LOC728024, LOC728084, LOC728175, LOC728392, LOC728613, LOC728730, LOC728739, LOC728743, LOC728752, LOC729506, LOC729609,
LOC729911, LOC729966, LOC729970, LOC730101, LOC730102, LOC730668, LOC81691, LOC91450, LOC93622, LOH12CR2, LONP1, LONP2, LONRF1, LONRF3, LOX, LOXHD1, LOXL1, LOXL2, LOXL3, LOXL4, LPAR1, LPAR2, LPAR3, LPAR4, LPAR5,
LPCAT1, LPCAT2, LPCAT3, LPCAT4, LPGAT1, LPIN1, LPIN2, LPIN3, LPL, LPP, LPP-AS2, LPXN, LRAT, LRATD1, LRATD2, LRBA, LRCH1, LRCH3, LRCH4, LRFN2, LRFN4, LRFN5, LRG1, LRGUK, LRIF1,
LRIG1, LRIG2, LRIG3, LRMDA, LRP1, LRP10, LRP11, LRP12, LRP1B, LRP2, LRP2BP, LRP3, LRP4, LRP5, LRP6, LRP8, LRPAP1, LRPPRC, LRR1, LRRC1, LRRC10B, LRRC14, LRRC17, LRRC20, LRRC23,
LRRC25, LRRC26, LRRC27, LRRC28, LRRC3, LRRC34, LRRC36, LRRC37A3, LRRC38, LRRC3B, LRRC4, LRRC40, LRRC41, LRRC42, LRRC45, LRRC46, LRRC47, LRRC49, LRRC4C, LRRC52, LRRC55, LRRC56, LRRC57, LRRC58, LRRC59,
LRRC61, LRRC71, LRRC73, LRRC75A, LRRC75B, LRRC8A, LRRC8B, LRRC8C, LRRC8C-DT, LRRC8D, LRRC8E, LRRCC1, LRRFIP1, LRRFIP2, LRRIQ1, LRRIQ3, LRRK1, LRRN1, LRRN2, LRRN4, LRRTM1, LRRTM3, LRRTM4, LRSAM1, LRTOMT,
LRWD1, LSAMP, LSG1, LSM1, LSM10, LSM11, LSM12, LSM14A, LSM14B, LSM3, LSM4, LSM5, LSM6, LSM7, LSMEM1, LSR, LSS, LTA4H, LTAP1, LTB4R, LTB4R2, LTBP1, LTBP2, LTBP3, LTBR,
LTN1, LTO1, LTV1, LUC7L, LUC7L2, LUC7L3, LURAP1, LURAP1L, LUZP1, LUZP2, LUZP6, LXN, LY6K, LY6S-AS1, LY75, LY75-CD302, LYAR, LYL1, LYN, LYPD3, LYPD6, LYPD6B, LYPLA1, LYPLA2, LYPLAL1,
LYRM1, LYRM2, LYRM4, LYRM7, LYRM9, LYSMD1, LYSMD2, LYSMD3, LYSMD4, LYST, LZIC, LZTFL1, LZTR1, LZTS2, LZTS3, M6PR, MAB21L1, MAB21L2, MAB21L3, MACC1, MACF1, MACIR, MACROD1, MACROD2, MACROH2A1,
MACROH2A2, MAD1L1, MAD2L1, MAD2L1BP, MAD2L2, MADD, MAEA, MAF, MAF1, MAFA, MAFB, MAFF, MAFG, MAFG-AS1, MAFK, MAGEA12, MAGEB2, MAGEC2, MAGED1, MAGED2, MAGEF1, MAGEH1, MAGEL2, MAGI1, MAGI2,
MAGI2-AS3, MAGI3, MAGIX, MAGOH, MAGOHB, MAGT1, MAIP1, MAK, MAK16, MAL2, MALAT1, MALL, MALSU1, MALT1, MAMDC2, MAML1, MAML2, MAML3, MAMLD1, MAMSTR, MAN1A1, MAN1A2, MAN1B1, MAN1C1, MAN2A1,
MAN2A2, MAN2B1, MAN2B2, MAN2C1, MANBA, MANBAL, MANEA, MANEAL, MANF, MANSC1, MAOA, MAP10, MAP1A, MAP1B, MAP1LC3B, MAP1LC3B2, MAP1LC3C, MAP1S, MAP2, MAP2K1, MAP2K2, MAP2K3, MAP2K4, MAP2K5, MAP2K6,
MAP2K7, MAP3K1, MAP3K10, MAP3K11, MAP3K12, MAP3K13, MAP3K14, MAP3K15, MAP3K21, MAP3K3, MAP3K4, MAP3K5, MAP3K6, MAP3K7, MAP3K8, MAP3K9, MAP4, MAP4K1, MAP4K2, MAP4K3, MAP4K4, MAP4K5, MAP6D1, MAP7, MAP7D1,
MAP7D2, MAP9, MAPDA, MAPK1, MAPK11, MAPK12, MAPK13, MAPK14, MAPK15, MAPK1IP1L, MAPK3, MAPK6, MAPK7, MAPK8IP1, MAPK8IP3, MAPK9, MAPKAP1, MAPKAPK2, MAPKAPK3, MAPKAPK5, MAPKAPK5-AS1, MAPKBP1, MAPRE1, MAPRE3, MAPT,
MARCHF3, MARCHF4, MARCHF5, MARCHF6, MARCHF7, MARCHF8, MARCHF9, MARCKS, MARCKSL1, MARF1, MARK1, MARK2, MARK2P9, MARK3, MARS1, MARS2, MARVELD1, MARVELD2, MARVELD3, MASP1, MASP2, MAST1, MAST2, MAST4, MASTL,
MAT1A, MAT2A, MAT2B, MATCAP1, MATCAP2, MATN2, MATN3, MATN4, MATR3, MAU2, MAVS, MAX, MAZ, MB, MB21D2, MBD1, MBD2, MBD3, MBD4, MBD5, MBD6, MBIP, MBLAC1, MBLAC2, MBNL1,
MBNL2, MBNL3, MBOAT1, MBOAT2, MBOAT7, MBP, MBTD1, MBTPS1, MBTPS2, MC1R, MC3R, MC5R, MCAM, MCAT, MCC, MCCC1, MCCC2, MCEE, MCF2L, MCF2L-AS1, MCF2L2, MCFD2, MCIDAS, MCL1, MCM10,
MCM2, MCM3, MCM3AP, MCM3AP-AS1, MCM4, MCM5, MCM6, MCM7, MCM8, MCMBP, MCMDC2, MCOLN1, MCOLN2, MCPH1, MCRIP1, MCRIP2, MCRS1, MCTS1, MCTS2, MCU, MCUB, MCUR1, MDC1, MDFI, MDFIC,
MDGA2, MDH1, MDH1B, MDH2, MDK, MDM2, MDM4, MDN1, MDP1, ME1, ME2, ME3, MEA1, MEAF6, MECOM, MECP2, MECR, MED1, MED10, MED11, MED12, MED13, MED13L, MED14, MED15,
MED16, MED17, MED18, MED19, MED20, MED21, MED22, MED23, MED24, MED25, MED26, MED27, MED28, MED29, MED30, MED31, MED4, MED6, MED7, MED8, MED9, MEF2A, MEF2D, MEGF10, MEGF8,
MEGF9, MEI1, MEIG1, MEIOB, MEIOC, MEIS1, MEIS2, MELK, MELTF, MELTF-AS1, MEMO1, MEN1, MEPCE, MEPE, MERTK, MESD, MESP1, MESP2, MEST, MESTIT1, MET, METAP1, METAP1D, METAP2, METRN,
METTL1, METTL13, METTL14, METTL15, METTL16, METTL17, METTL18, METTL21A, METTL22, METTL23, METTL25, METTL25B, METTL26, METTL2A, METTL2B, METTL3, METTL4, METTL5, METTL6, METTL8, METTL9, MEX3A, MEX3B, MEX3C, MEX3D,
MFAP1, MFAP2, MFAP3, MFAP3L, MFAP5, MFF, MFGE8, MFHAS1, MFN1, MFN2, MFSD1, MFSD11, MFSD12, MFSD2A, MFSD2B, MFSD6, MFSD8, MGA, MGARP, MGAT2, MGAT4B, MGAT5B, MGC12916, MGC15885, MGC16275,
MGC27382, MGC2889, MGC45800, MGC72080, MGLL, MGME1, MGMT, MGRN1, MGST1, MGST2, MGST3, MIA-RAB4B, MIA2, MIA3, MIAT, MIB1, MIB2, MICAL1, MICAL2, MICAL3, MICALL1, MICALL2, MICOS10, MICOS10-NBL1, MICOS13,
MICU1, MICU2, MICU3, MID1IP1, MID2, MIDEAS, MIDN, MIEF1, MIEF2, MIEN1, MIER1, MIER2, MIER3, MIF, MIF4GD, MIGA1, MIGA2, MIIP, MIMS1, MIMS2, MINDY1, MINDY2, MINDY3, MINDY4, MINK1,
MINPP1, MIOS, MIOX, MIPEP, MIPOL1, MIR100HG, MIR106A, MIR106B, MIR10A, MIR1181, MIR1204, MIR1205, MIR1207, MIR1224, MIR1225, MIR1238, MIR124-1, MIR124-2, MIR124-3, MIR1247, MIR1248, MIR1250, MIR1252, MIR1253, MIR1257,
MIR125B1, MIR125B2, MIR1260B, MIR1281, MIR1282, MIR129-1, MIR129-2, MIR1292, MIR1306, MIR130A, MIR130B, MIR132, MIR1322, MIR1324, MIR135B, MIR138-1, MIR141, MIR142, MIR144, MIR1468, MIR1469, MIR146B, MIR148A, MIR148B, MIR149,
MIR150, MIR152, MIR153-1, MIR1538, MIR1539, MIR155HG, MIR17, MIR17HG, MIR181A2HG, MIR181C, MIR181D, MIR182, MIR183, MIR185, MIR18A, MIR18B, MIR1908, MIR191, MIR1914, MIR1915, MIR1915HG, MIR192, MIR193A, MIR193B, MIR194-1,
MIR195, MIR196A1, MIR196B, MIR197, MIR198, MIR199A2, MIR199B, MIR19A, MIR19B1, MIR19B2, MIR200B, MIR200C, MIR205, MIR205HG, MIR20A, MIR20B, MIR21, MIR2110, MIR212, MIR215, MIR22, MIR223, MIR2276, MIR2277, MIR22HG,
MIR25, MIR26A1, MIR26A2, MIR26B, MIR2861, MIR29A, MIR301B, MIR302A, MIR302B, MIR302C, MIR302D, MIR3130-1, MIR3130-2, MIR3131, MIR3141, MIR3143, MIR3148, MIR3150A, MIR3150B, MIR3153, MIR3154, MIR3155A, MIR3155B, MIR3158-1, MIR3158-2,
MIR3167, MIR3175, MIR3178, MIR3180-5, MIR3184, MIR3187, MIR3188, MIR3189, MIR3190, MIR3191, MIR3193, MIR3199-1, MIR3199-2, MIR31HG, MIR320A, MIR320B1, MIR330, MIR33B, MIR345, MIR3529, MIR3609, MIR3610, MIR3613, MIR3614, MIR3615,
MIR3618, MIR3621, MIR3646, MIR3648-1, MIR3649, MIR3650, MIR3651, MIR3652, MIR3654, MIR3655, MIR3656, MIR365A, MIR3661, MIR3663, MIR3664, MIR3665, MIR367, MIR3678, MIR3679, MIR3684, MIR3687-1, MIR375, MIR378D2, MIR3912, MIR3913-1,
MIR3913-2, MIR3917, MIR3918, MIR3925, MIR3928, MIR3936, MIR3936HG, MIR3939, MIR3945, MIR3960, MIR3975, MIR423, MIR425, MIR4253, MIR4257, MIR4258, MIR4273, MIR4276, MIR4277, MIR4281, MIR4285, MIR4287, MIR4289, MIR4299, MIR4309,
MIR4322, MIR4323, MIR4420, MIR4423, MIR4426, MIR4429, MIR4434, MIR4439, MIR4442, MIR4443, MIR4449, MIR4453, MIR4453HG, MIR4454, MIR4460, MIR4461, MIR4462, MIR4466, MIR4468, MIR4469, MIR4470, MIR4472-2, MIR4479, MIR4482, MIR4488,
MIR4492, MIR449A, MIR449B, MIR449C, MIR4500HG, MIR4505, MIR4513, MIR4514, MIR4515, MIR4519, MIR451A, MIR451B, MIR4521, MIR4522, MIR4523, MIR4530, MIR4531, MIR4536-1, MIR4540, MIR4634, MIR4645, MIR4647, MIR4648, MIR4651, MIR4658,
MIR4659A, MIR4659B, MIR4663, MIR4664, MIR4665, MIR4666A, MIR4669, MIR4672, MIR4674, MIR4678, MIR4680, MIR4683, MIR4687, MIR4690, MIR4695, MIR4697, MIR4706, MIR4707, MIR4708, MIR4710, MIR4712, MIR4714, MIR4716, MIR4720, MIR4721,
MIR4726, MIR4727, MIR4729, MIR4732, MIR4733, MIR4734, MIR4738, MIR4739, MIR4740, MIR4741, MIR4750, MIR4754, MIR4756, MIR4757, MIR4761, MIR4767, MIR4779, MIR4780, MIR4781, MIR4783, MIR4784, MIR4785, MIR4787, MIR4792, MIR4795,
MIR484, MIR497, MIR497HG, MIR504, MIR542, MIR548C, MIR548Z, MIR554, MIR561, MIR564, MIR567, MIR570, MIR578, MIR583, MIR589, MIR591, MIR600, MIR611, MIR614, MIR615, MIR618, MIR632, MIR636, MIR638, MIR639,
MIR641, MIR647, MIR658, MIR659, MIR663A, MIR663B, MIR670, MIR7-2, MIR7-3, MIR7-3HG, MIR718, MIR759, MIR760, MIR762, MIR770, MIR877, MIR9-1, MIR9-2, MIR9-3, MIR92A1, MIR92B, MIR93, MIR933, MIR935, MIR937,
MIR942, MIR96, MIRLET7BHG, MIRLET7I, MIS12, MIS18A, MIS18BP1, MISO1, MISP, MITD1, MITF, MIX23, MKI67, MKKS, MKLN1, MKNK1, MKNK2, MKRN1, MKRN2, MKRN3, MKS1, MKX, MLEC, MLF1, MLF2,
MLH1, MLH3, MLKL, MLLT1, MLLT10, MLLT10P1, MLLT11, MLLT3, MLLT6, MLNR, MLPH, MLST8, MLX, MLXIP, MLXIPL, MLYCD, MMAA, MMAB, MMACHC, MMADHC, MMD, MME, MMGT1, MMP10, MMP11,
MMP14, MMP15, MMP16, MMP17, MMP2, MMP23B, MMP24, MMP25, MMS19, MMS22L, MMUT, MN1, MNAT1, MND1, MNS1, MNT, MNX1, MOAP1, MOB1A, MOB1B, MOB2, MOB3A, MOB3B, MOB3C, MOB4,
MOCOS, MOCS2, MOCS3, MOGAT1, MOGAT3, MOGS, MOK, MON1A, MON1B, MON2, MORC2, MORC2-AS1, MORC3, MORC4, MORF4L1, MORF4L2, MORN1, MORN2, MORN4, MORN5, MOSMO, MOSPD1, MOSPD2, MOSPD3, MOV10,
MOXD1, MPC1, MPC2, MPDU1, MPG, MPHOSPH10, MPHOSPH6, MPHOSPH8, MPI, MPLKIP, MPND, MPP1, MPP2, MPPE1, MPPED2, MPRIP, MPST, MPV17, MPV17L, MPV17L2, MPZL1, MPZL2, MPZL3, MR1, MRAS,
MRC2, MRE11, MREG, MRFAP1, MRFAP1L1, MRGBP, MRGPRG, MRGPRG-AS1, MRI1, MRM1, MRM2, MRM3, MRNIP, MROH6, MROH8, MRPL1, MRPL10, MRPL11, MRPL12, MRPL13, MRPL14, MRPL15, MRPL16, MRPL17, MRPL18,
MRPL19, MRPL2, MRPL20, MRPL21, MRPL22, MRPL23, MRPL24, MRPL27, MRPL28, MRPL3, MRPL30, MRPL32, MRPL33, MRPL34, MRPL35, MRPL36, MRPL37, MRPL38, MRPL39, MRPL4, MRPL40, MRPL41, MRPL42, MRPL43, MRPL44,
MRPL45, MRPL45P2, MRPL46, MRPL47, MRPL48, MRPL49, MRPL50, MRPL51, MRPL52, MRPL53, MRPL54, MRPL55, MRPL57, MRPL58, MRPL9, MRPS10, MRPS11, MRPS12, MRPS14, MRPS15, MRPS16, MRPS17, MRPS18A, MRPS18C, MRPS2,
MRPS21, MRPS22, MRPS23, MRPS24, MRPS25, MRPS26, MRPS27, MRPS28, MRPS30, MRPS31, MRPS33, MRPS34, MRPS35, MRPS5, MRPS6, MRPS7, MRPS9, MRRF, MRS2, MRS2P2, MRTFA, MRTFB, MRTO4, MS4A15, MS4A8,
MSANTD2, MSANTD3, MSANTD4, MSC, MSH2, MSH3, MSH4, MSH6, MSI1, MSI2, MSL1, MSL2, MSL3, MSL3B, MSLN, MSMO1, MSN, MSRA, MSRB1, MSRB2, MSRB3, MST1, MST1P2, MST1R, MSTN,
MSTO1, MSTO2P, MSX1, MSX2, MSX2P1, MT1DP, MT1E, MT1IP, MT1X, MT2A, MTA1, MTA2, MTA3, MTAP, MTARC1, MTARC2, MTBP, MTCH1, MTCH2, MTCL1, MTCP1, MTDH, MTERF1, MTERF2, MTERF3,
MTERF4, MTF1, MTF2, MTFMT, MTFP1, MTFR1, MTFR1L, MTFR2, MTG2, MTHFD1, MTHFD1L, MTHFD2, MTHFD2L, MTHFR, MTHFS, MTHFSD, MTIF2, MTIF3, MTLN, MTM1, MTMR1, MTMR10, MTMR11, MTMR12, MTMR14,
MTMR2, MTMR4, MTMR6, MTMR7, MTMR8, MTMR9, MTMR9LP, MTNAP1, MTNR1A, MTO1, MTOR, MTPAP, MTPN, MTR, MTRES1, MTRF1, MTRF1L, MTRFR, MTRNR2L1, MTRR, MTSS1, MTSS2, MTTP, MTUS1, MTX1,
MTX2, MTX3, MUC1, MUC12, MUC2, MUCL1, MUCL3, MUL1, MUM1, MUS81, MUTYH, MVB12A, MVD, MVK, MVP, MX1, MXD1, MXD3, MXD4, MXI1, MXRA5, MXRA7, MXRA8, MYADM, MYB,
MYBBP1A, MYBL1, MYBL2, MYBPC2, MYC, MYCBP, MYCBP2, MYCBPAP, MYCL, MYCN, MYCNOS, MYD88, MYDGF, MYEF2, MYEOV, MYF6, MYG1, MYH10, MYH11, MYH16, MYH2, MYH7B, MYH9, MYL12A, MYL12B,
MYL4, MYL6, MYL6B, MYL9, MYLIP, MYLK, MYLK-AS1, MYNN, MYO10, MYO15B, MYO18A, MYO18B, MYO19, MYO1B, MYO1C, MYO1D, MYO1E, MYO1F, MYO1G, MYO1H, MYO3A, MYO5A, MYO5C, MYO6, MYO7A,
MYO9A, MYO9B, MYOCD, MYOD1, MYOF, MYOG, MYOM3, MYORG, MYPN, MYPOP, MYSM1, MZB1, MZT1, MZT2A, MZT2B, N4BP1, N4BP2, N4BP2L2, N4BP3, NAA15, NAA16, NAA20, NAA25, NAA30, NAA35,
NAA38, NAA40, NAA50, NAA80, NAAA, NAALAD2, NAB2, NABP1, NABP2, NACA, NACC1, NACC2, NADK, NADK2, NADSYN1, NAE1, NAF1, NAGA, NAGK, NAGLU, NAGPA, NAIF1, NALF1, NALF2, NAMPT,
NANOG, NANOS1, NANOS2, NANP, NANS, NAP1L1, NAP1L2, NAP1L3, NAP1L4, NAPA, NAPB, NAPEPLD, NAPG, NAPRT, NARF, NARS1, NARS2, NASP, NAT10, NAT14, NAT9, NATD1, NAV1, NAXD, NAXE,
NBAS, NBEA, NBEAL1, NBEAL2, NBL1, NBN, NBPF1, NBPF15, NBR1, NBR2, NCALD, NCAM1, NCAM2, NCAPD2, NCAPD3, NCAPG, NCAPG2, NCAPH, NCAPH2, NCBP1, NCBP2, NCBP3, NCDN, NCEH1, NCK1,
NCKAP1, NCKAP5L, NCKIPSD, NCLN, NCOA2, NCOA3, NCOA4, NCOA5, NCOA6, NCOA7, NCOR1, NCOR2, NCR3LG1, NCS1, NCSTN, NDC1, NDC80, NDE1, NDEL1, NDFIP1, NDFIP2, NDN, NDNF, NDOR1, NDRG1,
NDRG2, NDRG3, NDST2, NDST3, NDUFA1, NDUFA10, NDUFA11, NDUFA12, NDUFA13, NDUFA2, NDUFA3, NDUFA5, NDUFA6, NDUFA7, NDUFA8, NDUFA9, NDUFAB1, NDUFAF1, NDUFAF2, NDUFAF3, NDUFAF4, NDUFAF5, NDUFAF6, NDUFAF7, NDUFAF8,
NDUFB1, NDUFB10, NDUFB11, NDUFB2, NDUFB3, NDUFB4, NDUFB5, NDUFB6, NDUFB7, NDUFB8, NDUFB9, NDUFC1, NDUFC2, NDUFC2-KCTD14, NDUFS1, NDUFS2, NDUFS3, NDUFS4, NDUFS5, NDUFS6, NDUFS7, NDUFS8, NDUFV1, NDUFV2, NDUFV3,
NEAT1, NECAB1, NECAB3, NECAP1, NECAP2, NECTIN1, NECTIN2, NECTIN3, NECTIN3-AS1, NEDD1, NEDD4, NEDD4L, NEDD8, NEDD8-MDP1, NEFH, NEFL, NEFM, NEGR1, NEIL1, NEIL2, NEIL3, NEK1, NEK10, NEK11, NEK2,
NEK3, NEK4, NEK5, NEK6, NEK7, NEK8, NEK9, NELFA, NELFB, NELFCD, NELL1, NEMF, NENF, NEO1, NES, NET1, NETO1, NETO2, NEU1, NEU3, NEU4, NEURL1B, NEURL2, NEURL3, NEURL4,
NEUROD1, NEUROD4, NEUROG1, NEUROG2, NEUROG3, NEXMIF, NEXN, NF1, NF2, NFASC, NFAT5, NFATC2IP, NFATC3, NFATC4, NFE2, NFE2L1, NFE2L2, NFE2L3, NFIA, NFIB, NFIC, NFIL3, NFIX, NFKB1, NFKB2,
NFKBIA, NFKBIB, NFKBID, NFKBIE, NFKBIL1, NFKBIZ, NFRKB, NFS1, NFU1, NFX1, NFXL1, NFYA, NFYB, NFYC, NGDN, NGF, NGFR, NGLY1, NGRN, NHEJ1, NHLH1, NHLH2, NHLRC1, NHLRC2, NHLRC3,
NHLRC4, NHP2, NHS, NHSL1, NHSL1-AS1, NHSL2, NHSL3, NIBAN1, NIBAN2, NICN1, NICOL1, NID1, NID2, NIF3L1, NIFK, NIM1K, NIN, NINJ1, NINJ2, NINL, NIP7, NIPA1, NIPA2, NIPAL1, NIPAL2,
NIPAL3, NIPBL, NIPSNAP1, NIPSNAP2, NIPSNAP3A, NIPSNAP3B, NISCH, NIT1, NIT2, NKAIN1, NKAIN2, NKAIN3, NKAP, NKAPD1, NKAPP1, NKD2, NKIRAS1, NKIRAS2, NKPD1, NKRF, NKTR, NKX1-2, NKX2-3, NKX2-4, NKX2-6,
NKX3-1, NKX3-2, NKX6-1, NKX6-3, NLE1, NLGN1, NLGN3, NLGN4X, NLK, NLN, NLRP14, NLRX1, NMB, NMBR, NMD3, NME1, NME1-NME2, NME2, NME3, NME4, NME5, NME6, NME7, NME9, NMI,
NMNAT1, NMNAT2, NMNAT3, NMRAL1, NMRAL2P, NMRK1, NMRK2, NMT1, NMT2, NMU, NMUR1, NNAT, NNMT, NNT, NOA1, NOB1, NOC2L, NOC3L, NOC4L, NOCT, NOD1, NODAL, NOG, NOL10, NOL11,
NOL12, NOL3, NOL4, NOL4L, NOL6, NOL7, NOL8, NOL9, NOLC1, NOM1, NONO, NOP10, NOP14, NOP14-AS1, NOP16, NOP2, NOP53, NOP56, NOP58, NOP9, NOPCHAP1, NOS1AP, NOS3, NOSIP, NOTCH1,
NOTCH2, NOTCH2NLA, NOTCH3, NOTO, NOTUM, NOVA1, NOXA1, NOXO1, NPAP1, NPAS2, NPAS3, NPAS4, NPAT, NPBWR1, NPC1, NPC2, NPDC1, NPEPPS, NPFF, NPHP1, NPHP3, NPHP3-ACAD11, NPHP3-AS1, NPHP4, NPHS1,
NPL, NPLOC4, NPM1, NPM2, NPM3, NPPA-AS1, NPPC, NPR1, NPR2, NPR3, NPRL2, NPRL3, NPTN, NPTX1, NPTX2, NPW, NPY1R, NPY4R, NPY5R, NQO1, NQO2, NR0B1, NR0B2, NR1D1, NR1D2,
NR1H2, NR1H3, NR1H4, NR2C1, NR2C2, NR2C2AP, NR2E1, NR2F1, NR2F2, NR2F6, NR3C2, NR4A1, NR4A2, NR4A3, NR5A2, NR6A1, NRADDP, NRARP, NRAS, NRBF2, NRBP1, NRBP2, NRCAM, NRDC, NRDE2

Set: GTF2F1
general transcription factor IIF, polypeptide 1, 74kDa.  (NCBI Entrez Gene Database, 2962)
Link: http://www.ncbi.nlm.nih.gov/gene/2962
